CARD domain binding (GO:0050700)
Mus musculus, miEAA, GO Annotations indirect mature

microRNAs (33):
- mmu-miR-1187
- mmu-miR-1195
- mmu-miR-1198-5p
- mmu-miR-1199-5p
- mmu-miR-139-5p
- mmu-miR-150-5p
- mmu-miR-1b-5p
- mmu-miR-26a-5p
- mmu-miR-3082-5p
- mmu-miR-3089-5p
- mmu-miR-329-3p
- mmu-miR-3473c
- mmu-miR-34b-5p
- mmu-miR-362-3p
- mmu-miR-363-5p
- mmu-miR-466a-5p
- mmu-miR-466d-5p
- mmu-miR-466e-5p
- mmu-miR-466f-3p
- mmu-miR-466i-3p
- mmu-miR-466i-5p
- mmu-miR-466k
- mmu-miR-466l-5p
- mmu-miR-466p-5p
- mmu-miR-467f
- mmu-miR-511-3p
- mmu-miR-5135
- mmu-miR-665-3p
- mmu-miR-759
- mmu-miR-804
- mmu-miR-876-5p
- mmu-miR-883a-3p
- mmu-miR-883b-3p
